PMC5852553 F9
Homo sapiens, Enrichr library PFOCR Pathways 2023

Study: PMC5852553
Set type: genes read from a pathway figure of a published paper
Resource: https://pfocr.wikipathways.org/

Genes (9):
ANK1, CD44, CDC42, CDK5R1, ELK1, ELK4, PC, PCX, RHOA
